GO term: positive regulation of mitotic actomyosin contractile ring assembly
Species: Candida parapsilosis CDC317
Database: Gene Ontology annotations
Description: Any process that activates or increases the frequency, rate or extent of mitotic actomyosin contractile ring assembly.
Identifier: GO:1903501
Synonyms: positive regulation of actomyosin contractile ring assembly involved in cytokinesis after mitosis; positive regulation of contractile ring assembly involved in mitotic cytokinesis; positive regulation of cytokinesis, actomyosin contractile ring assembly involved in mitotic cytokinesis; positive regulation of mitotic cytokinesis, actomyosin contractile ring assembly; up regulation of actomyosin contractile ring assembly involved in cytokinesis after mitosis; up regulation of contractile ring assembly involved in mitotic cytokinesis
Parent terms: is a positive regulation of mitotic cytokinetic process; is a regulation of mitotic actomyosin contractile ring assembly; is a positive regulation of cytokinesis, actomyosin contractile ring assembly
Regulates: positively regulates mitotic actomyosin contractile ring assembly
Aspect: biological process
Evidence codes: IEA electronic annotation

Genes annotated directly (1):
- DBF2 (serine/threonine-protein kinase): acts upstream of or within, IEA
